Organism: Homo sapiens
Source: Human Phenotype Ontology gene annotations

Genes with this phenotype in their diseases (4):
- CSNK1D (casein kinase 1 delta): advanced sleep phase syndrome 2 (OMIM:615224)
- PER2 (period circadian regulator 2): advanced sleep phase syndrome 1 (OMIM:604348)
- PER3 (period circadian regulator 3): advanced sleep phase syndrome 3 (OMIM:616882, 3/3)
- TIMELESS (timeless circadian regulator): advanced sleep phase syndrome 4 (OMIM:620015, 2/2)

Phenotype: Early chronotype
A tendency towards rising very early in the morning and going to bed early in the evening.
Identifier: HP:0031873
Synonyms: Advanced sleep onset
Parent terms: is a Sleep-wake cycle disturbance
